# L-glutamate transmembrane transport

Organism: Rattus norvegicus
Source: Gene Ontology annotations
Aspect: biological process
Evidence codes: IBA biological aspect of ancestor; IDA direct assay; IEA electronic annotation; IMP mutant phenotype; ISO sequence orthology; ISS sequence or structural similarity

The directed movement of L-glutamate across a membrane by means of some agent such as a transporter or a pore.

Genes annotated directly (18):
- Slc25a13 (solute carrier family 25 member 13): involved in, IBA; IEA; ISO
- Slc17a8 (solute carrier family 17 member 8): acts upstream of or within, ISO | involved in, IMP PMID:12097496; ISS; IEA; ISO
- Slc1a5 (solute carrier family 1 member 5): involved in, IEA
- Slc25a18 (solute carrier family 25 member 18): involved in, ISS; IBA; ISO
- Slc17a7 (solute carrier family 17 member 7): involved in, IDA PMID:10938000; IDA PMID:18080752; IDA PMID:19169251; IDA PMID:29642010; 1 more
- Grik1 (glutamate ionotropic receptor kainate type subunit 1): involved in, IEA
- Slc38a6 (solute carrier family 38, member 6): involved in, IEA
- Slc1a3 (solute carrier family 1 member 3): acts upstream of or within, IDA PMID:7723632; ISO | involved in, IMP PMID:10899959; IDA PMID:15242733; ISO
- Slc1a7 (solute carrier family 1 member 7): acts upstream of or within, ISO | involved in, IBA; ISO
- Slc1a2 (solute carrier family 1 member 2): acts upstream of or within, ISO | involved in, IMP PMID:10899959; ISO
- Slc1a6 (solute carrier family 1 member 6): acts upstream of or within, ISO | involved in, IDA PMID:26690923; IBA
- Slc17a6 (solute carrier family 17 member 6): involved in, IDA PMID:11502256; IDA PMID:11551935; IDA PMID:11698619; IDA PMID:17046815; 4 more
- Slc25a22 (solute carrier family 25 member 22): involved in, IMP PMID:19584051; IBA; IEA; ISO
- Epm2a (EPM2A glucan phosphatase, laforin): acts upstream of or within, ISO
- Ttyh1 (tweety family member 1): involved in, ISS; IEA; ISO
- Arl6ip5 (ARF like GTPase 6 interacting protein 5): acts upstream of or within, ISO
- Slc25a12 (solute carrier family 25 member 12): involved in, IBA; ISO
- Slc1a1 (solute carrier family 1 member 1): acts upstream of or within, ISO | involved in, IDA PMID:16128593; IBA; ISO

Genes annotated directly: involved in, IEA; ISO (5):
Slc7a11, Slc3a1, Ttyh3, Slc7a13, Ttyh2

Further genes annotated to more specific terms (6):
Cln8, Grm1, Kcnj10, Lrrc15, Ntsr1, Psen1

Identifier: GO:0015813
Parent terms: is a L-glutamate import; is a L-alpha-amino acid transmembrane transport
Child terms with annotated genes: L-glutamate import across plasma membrane (12)
